GOBP_REGULATION_OF_SPINDLE_ASSEMBLY
Homo sapiens, MSigDB 2026.2.Hs, GO biological process

regulation of spindle assembly

Exact source: GO:0090169

Members (35):
- CCSAP (centriole, cilia and spindle associated protein)
- CEP97 (centrosomal protein 97)
- CHMP1A (charged multivesicular body protein 1A)
- CHMP1B (charged multivesicular body protein 1B)
- CHMP2A (charged multivesicular body protein 2A)
- CHMP2B (charged multivesicular body protein 2B)
- CHMP3 (charged multivesicular body protein 3)
- CHMP4A (charged multivesicular body protein 4A)
- CHMP4B (charged multivesicular body protein 4B)
- CHMP4BP1 (charged multivesicular body protein 4B pseudogene 1)
- CHMP4C (charged multivesicular body protein 4C)
- CHMP5 (charged multivesicular body protein 5)
- CHMP6 (charged multivesicular body protein 6)
- CHMP7 (charged multivesicular body protein 7)
- CPAP (centrosome assembly and centriole elongation protein)
- DRG1 (developmentally regulated GTP binding protein 1)
- DYNC1H1 (dynein cytoplasmic 1 heavy chain 1)
- EML3 (EMAP like 3)
- GPSM2 (G protein signaling modulator 2)
- HNRNPU (heterogeneous nuclear ribonucleoprotein U)
- HSPA1A (heat shock protein family A (Hsp70) member 1A)
- HSPA1B (heat shock protein family A (Hsp70) member 1B)
- MAPK15 (mitogen-activated protein kinase 15)
- NAT9 (N-acetyltransferase 9)
- NUMA1 (nuclear mitotic apparatus protein 1)
- PLK1 (polo like kinase 1)
- RCC1 (regulator of chromosome condensation 1)
- RIPOR2 (RHO family interacting cell polarization regulator 2)
- RNF4 (ring finger protein 4)
- SASS6 (SAS-6 centriolar assembly protein)
- SENP6 (SUMO specific peptidase 6)
- SPAG5 (sperm associated antigen 5)
- STIL (STIL centriolar assembly protein)
- TPR (translocated promoter region, nuclear basket protein)
- VPS4B (vacuolar protein sorting 4 homolog B)
